Organism: Homo sapiens
Source: Enrichr library Rare Diseases GeneRIF Gene Lists
Set type: genes associated with a disease
Resource: https://www.ncbi.nlm.nih.gov/gene/about-generif

Genes (79):
CD46, ACTN3, CFP, CD44, AGTR1, VTN, NFKBIE, LY96, ADRB1, CD86, CFH, IL1RN, TNF, CFHR3, FAS, SERPING1, SFTPA1, MBL2, IL10, H3C14, FCGR2B, MIR146A, FCGR2A, LGALS3, FCGR3B,
CFB, TLR3, TAF1, CD80, CPB2, SELE, SFTPD, DEFB1, SERPINE1, PARP1, MMP8, SMPD1, IL4, CEACAM1, CRP, TLR4, NFKBIL1, IGH, ADD1, ADRB2, C9, F8, CEACAM6, TLR2, ACE,
TF, GZMM, ADAMTS13, LST1, DEFA4, C5, CCHCR1, IL1A, C7, VWF, ADAM10, C6, IL1R1, PSEN1, FCGR3A, PROCR, CD14, LTA, CFHR1, CXCL5, NOTCH4, ATF2, IL1B, TLR9, MIF,
AGT, PTX3, PROC, BAG6

Gene list: Meningococcal infection
